Organism: Drosophila melanogaster
Source: Gene Ontology annotations
Aspect: biological process
Evidence codes: IBA biological aspect of ancestor; IMP mutant phenotype; ISS sequence or structural similarity

Genes annotated directly (2):
- Pdk (Pyruvate dehydrogenase kinase): involved in, ISS; IBA
- sNPF (short neuropeptide F precursor): involved in, IMP PMID:18344986

Further genes annotated to more specific terms (16):
Rack1, Actbeta, Smox, CG1640, Lztr1, CG7766, AkhR, Akh, Gbs-70E, Atg1, Gnmt, put, CG8475, Gbs-76A, PhKgamma, SNF4Agamma

GO term: regulation of glucose metabolic process
Any process that modulates the rate, frequency or extent of glucose metabolism. Glucose metabolic processes are the chemical reactions and pathways involving glucose, the aldohexose gluco-hexose.
Identifier: GO:0010906
Synonyms: regulation of glucose metabolism
Parent terms: is a regulation of carbohydrate metabolic process; is a regulation of small molecule metabolic process
Regulates: regulates glucose metabolic process
Child terms with annotated genes: regulation of gluconeogenesis (3); positive regulation of glucose metabolic process (15)
